Organism: Homo sapiens
Source: Enrichr library GeDiPNet 2023
Set type: genes associated with a disease
Resource: http://gedipnet.bicnirrh.res.in/

Genes (9):
VCP SQSTM1 GRN MAPT CHMP2B TREM2 PSEN1 TMEM106B C9orf72

Gene list: Behavioral Variant Of Frontotemporal Dementia
